15231654-Table2
Homo sapiens, Harmonizome dataset GeneSigDB Published Gene Signatures

Study: PMID:15231654
Link: http://genesigdb.org/genesigdb/signaturedetail.jsp?signatureId=15231654-Table2
Set type: PubMedID
Association: gene-PubMedID associations by PubMedID of publication reporting gene signature
Measurement: association by data aggregation

Genes (21):
DNAJA1 HSPA2 HSF1 CDC37 ST13 DNAJC3 HSPE1 MAPKAPK2 HSPA1L AUH HSPA1B DNAJB1 SCARA3 HSPD1 HSPH1 UBQLN2 HSPA8 FKBP4 DNAJB2 HSPA1A BAG1
